# HCC1187

Organism: Homo sapiens
Source: Harmonizome dataset Sanger Dependency Map Cancer Cell Line Proteomics
Set type: cell line
Association: gene-cell line associations by differential expression of genes across cell lines
Measurement: protein expression by mass spectrometry

cell line derived from Breast Carcinoma Tumour (Cell Model Passports, SIDM00885)

Higher abundance (98):
TSC2 KHDRBS1 ZNF687 NCKAP1L DHCR24 TM9SF2 SLC39A14 NOTCH3 RTN3 AFAP1L2 FDFT1 CHERP CSTF3 PTPRA MGST1 TRIM22 TRIM24 USF1 PGM1 PRPF3 ACP2 PFKFB2 CALR TECPR2 RBBP4
SAMHD1 SNRPA1 SMCHD1 TARS2 NSDHL PTPRF CCAR1 RTTN TTYH3 RNF32 FDPS CTBP2 BPHL HLA-G SF3B4 PATL1 FOXC1 RIGI MPZL1 ROR1 POGZ CRABP2 UBE2L6 SNIP1 SYTL2
TAP2 THRAP3 ARF5 GTF2I CNOT12 PTBP3 U2AF2 NUDT21 SF3B1 SLC5A6 RBM25 RBM17 CGNL1 NFIX UBE3C ISYNA1 MARCKSL1 API5 FOXP1 RPAP1 RPRD2 VKORC1L1 PEF1 POR EHD3
PPP4C SRRT FLAD1 TAP1 FOXP4 BRD4 ISOC1 RBM8A MTA1 ASS1 ISG15 MX1 HSD3B1 FADS2 GGPS1 SF3B2 DHCR7 EI24 PDK3 KIF23 PUF60 TAPBP ELAVL1

Lower abundance (97):
- RAP1A (RAP1A, member of RAS oncogene family)
- ZNF609 (zinc finger protein 609)
- IKZF1 (IKAROS family zinc finger 1)
- EIF4ENIF1 (eukaryotic translation initiation factor 4E nuclear import factor 1)
- ARPP19 (cAMP regulated phosphoprotein 19)
- IQCB1 (IQ motif containing B1)
- CELSR1 (cadherin EGF LAG seven-pass G-type receptor 1)
- SHMT1 (serine hydroxymethyltransferase 1)
- GEMIN5 (gem nuclear organelle associated protein 5)
- ARSA (arylsulfatase A)
- HK1 (hexokinase 1)
- ACAP2 (ArfGAP with coiled-coil, ankyrin repeat and PH domains 2)
- RBFOX2 (RNA binding fox-1 homolog 2)
- PAAF1 (proteasomal ATPase associated factor 1)
- OSMR (oncostatin M receptor)
- RB1 (RB transcriptional corepressor 1)
- C12orf43 (chromosome 12 open reading frame 43)
- TBC1D22A (TBC1 domain family member 22A)
- MKRN2 (makorin ring finger protein 2)
- TMTC3 (transmembrane O-mannosyltransferase targeting cadherins 3)
- TRUB2 (TruB pseudouridine synthase family member 2)
- COMMD8 (COMM domain containing 8)
- LDAH (lipid droplet associated hydrolase)
- SYTL1 (synaptotagmin like 1)
- SLC8A1 (solute carrier family 8 member A1)
- ITGA1 (integrin subunit alpha 1)
- CYBRD1 (cytochrome b reductase 1)
- ARHGAP23 (Rho GTPase activating protein 23)
- NLE1 (notchless homolog 1)
- ACAT1 (acetyl-CoA acetyltransferase 1)
- DCPH1 (damage control phosphatase 1)
- DUSP12 (dual specificity phosphatase 12)
- PURA (purine rich element binding protein A)
- RABGAP1L (RAB GTPase activating protein 1 like)
- ARHGEF10L (Rho guanine nucleotide exchange factor 10 like)
- ACADSB (acyl-CoA dehydrogenase short/branched chain)
- SIRT2 (sirtuin 2)
- SYNE2 (spectrin repeat containing nuclear envelope protein 2)
- SLC16A3 (solute carrier family 16 member 3)
- NUMBL (NUMB like endocytic adaptor protein)
- KPNA1 (karyopherin subunit alpha 1)
- RPS15 (ribosomal protein S15)
- MISP (mitotic spindle positioning)
- DDX31 (DEAD-box helicase 31)
- UROS (uroporphyrinogen III synthase)
- PROM2 (prominin 2)
- AGAP3 (ArfGAP with GTPase domain, ankyrin repeat and PH domain 3)
- RAB34 (RAB34, member RAS oncogene family)
- LINC01600 (long independently transcribed non-coding RNA 1600)
- BIRC6 (baculoviral IAP repeat containing 6)
- GSTZ1 (glutathione S-transferase zeta 1)
- JPH1 (junctophilin 1)
- LIPA (lipase A, lysosomal acid type)
- CD44 (CD44 molecule (IN blood group))
- BICC1 (BicC family RNA binding protein 1)
- NOL12 (nucleolar protein 12)
- ADAM1A (ADAM metallopeptidase domain 1A (pseudogene))
- DNTTIP1 (deoxynucleotidyltransferase terminal interacting protein 1)
- NR4A2 (nuclear receptor subfamily 4 group A member 2)
- CACNA2D1 (calcium voltage-gated channel auxiliary subunit alpha2delta 1)
- GCAT (glycine C-acetyltransferase)
- TMEM65 (transmembrane protein 65)
- AQP1 (aquaporin 1 (Colton blood group))
- ARFGEF1 (ARF guanine nucleotide exchange factor 1)
- MTCL2 (microtubule crosslinking factor 2)
- CDC27 (cell division cycle 27)
- CHML (CHM like Rab escort protein)
- COIL (coilin)
- KRT74 (keratin 74)
- FAM169A (family with sequence similarity 169 member A)
- ITGA3 (integrin subunit alpha 3)
- TSLIG2 (tRNA splicing ligase complex subunit 2)
- SLC25A19 (solute carrier family 25 member 19)
- NMD3 (NMD3 ribosome export adaptor)
- LFNG (LFNG O-fucosylpeptide 3-beta-N-acetylglucosaminyltransferase)
- BANP (BTG3 associated nuclear protein)
- ASCC1 (activating signal cointegrator 1 complex subunit 1)
- CNN2 (calponin 2)
- TATDN1 (TatD DNase domain containing 1)
- PFDN4 (prefoldin subunit 4)
- REEP3 (receptor accessory protein 3)
- DHX34 (DExH-box helicase 34)
- AFG2B (AAA ATPase AFG2B)
- ASB2 (ankyrin repeat and SOCS box containing 2)
- CNST (consortin, connexin sorting protein)
- FLOT1 (flotillin 1)
- SNX22 (sorting nexin 22)
- STK39 (serine/threonine kinase 39)
- GCSH (glycine cleavage system protein H)
- SERINC1 (serine incorporator 1)
- LDLR (low density lipoprotein receptor)
- IFRD1 (interferon related developmental regulator 1)
- PRR36 (proline rich 36)
- KIAA1671 (KIAA1671)
- MANBAL (mannosidase beta like)
- TJAP1 (tight junction associated protein 1)
- TRIM65 (tripartite motif containing 65)

Link: https://cellmodelpassports.sanger.ac.uk/passports/SIDM00885
